# regulation of neutrophil chemotaxis

Organism: Homo sapiens
Source: miEAA, miRPathDB GO Biological process mature

microRNAs (1):
- hsa-miR-199a-5p
